# favism

Organism: Homo sapiens
Source: Harmonizome dataset DISEASES Text-mining Gene-Disease Association Evidence Scores
Set type: disease
Association: gene-disease associations from automated text-mining of biomedical literature
Measurement: association by text-mining

A glucosephosphate dehydrogenase deficiency characterized by a hemolytic reaction to consumption of broad beans. (Human Disease Ontology, DOID_13628)

Genes (26):
- G6PD (glucose-6-phosphate dehydrogenase)
- ACP1 (acid phosphatase 1)
- BLOC1S5 (biogenesis of lysosomal organelles complex 1 subunit 5)
- DECR1 (2,4-dienoyl-CoA reductase 1)
- HP (haptoglobin)
- HPR (haptoglobin-related protein)
- PLEKHN1 (pleckstrin homology domain containing N1)
- GSR (glutathione-disulfide reductase)
- GPX5 (glutathione peroxidase 5)
- GPX4 (glutathione peroxidase 4)
- GPX1 (glutathione peroxidase 1)
- G6PC1 (glucose-6-phosphatase catalytic subunit 1)
- LCT (lactase)
- ACP3 (acid phosphatase 3)
- OR10A4 (olfactory receptor family 10 subfamily A member 4)
- IMMT (inner membrane mitochondrial protein)
- ARL6IP5 (ARF like GTPase 6 interacting protein 5)
- ATP11A (ATPase phospholipid transporting 11A)
- APEH (acylaminoacyl-peptide hydrolase)
- EPB41 (erythrocyte membrane protein band 4.1)
- HPX (hemopexin)
- CAT (catalase)
- CRYZ (crystallin zeta)
- CYBA (cytochrome b-245 alpha chain)
- SOD2 (superoxide dismutase 2)
- CD163 (CD163 molecule)
